Gene set: PC(20:2(11Z,14Z)/20:3(5Z,8Z,11Z))
Species: Homo sapiens
Database: Harmonizome dataset HMDB Metabolites of Enzymes
Link: http://www.hmdb.ca/metabolites/HMDB08343
Set type: metabolite
Association: protein-metabolite associations by manual literature curation
Measurement: association by literature curation

Genes (77):
ABCB4 APOA5 ARFGAP1 ATP10A ATP10B ATP10D ATP11A ATP11B ATP11C ATP8A1 ATP8A2 ATP8B1 ATP8B2 ATP8B3 ATP8B4 ATP9A BDH1 CEPT1 CHKA CHPT1 CLC LCAT LPCAT1 LPCAT2 LPCAT3
LRAT LYPLA1 LYPLA2 MOGAT2 PCTP PCYT1A PCYT1B PEBP1 PEBP4 PEMT PITPNA PITPNB PITPNM1 PITPNM2 PITPNM3 PLA2G10 PLA2G12A PLA2G12B PLA2G15 PLA2G1B PLA2G2A PLA2G2C PLA2G2D PLA2G2E PLA2G2F
PLA2G3 PLA2G4A PLA2G4B PLA2G4C PLA2G4D PLA2G4E PLA2G4F PLA2G5 PLA2G6 PLB1 PLCD3 PLD1 PLD2 PLD3 PLD4 PLD6 PLSCR1 PLSCR2 PLSCR3 PLSCR4 PLSCR5 PLTP PNPLA6 PTDSS1 SCGB1A1
SGMS1 SGMS2
